Organism: Homo sapiens
Source: Enrichr library BioPlex 2017
Set type: proteins that physically interact with the named protein or belong to its complex
Resource: http://bioplex.hms.harvard.edu/

Genes (40):
BRINP3, ANGPTL7, CLU, OMA1, TMTC4, SFXN3, OLFM1, HEPACAM2, TMPRSS11B, DCT, MXD3, TAFAZZIN, CDC50A, MISO1, SURF1, NAAA, ADGRG5, CYTIP, LYPD4, THBS2, TIMM29, MCL1, C8G, PSMC5, FBLN7,
B3GNT2, SLC35B2, SLC25A16, SLC38A10, UHMK1, TVP23C, BRINP2, HACD1, SLC16A10, CHST8, OS9, MCU, LYZL1, BLK, TXNDC11

Gene set: EDEM2
